# aortic valve formation

Organism: Homo sapiens
Source: Gene Ontology annotations
Aspect: biological process
Evidence codes: IGI genetic interaction; ISS sequence or structural similarity

The developmental process pertaining to the initial formation of the aortic valve from unspecified parts. This process begins with the specific processes that contribute to the appearance of the discrete structure and ends when the structural rudiment is recognizable.

Genes annotated directly (2):
- CDH11 (cadherin 11): involved in, ISS (occurs in aortic valve leaflet) PMID:26188246
- RHOA (ras homolog family member A): involved in, IGI with UniProtKB:F1RFU7 (occurs in aortic valve leaflet) PMID:26188246

Identifier: GO:0003189
Parent terms: is a heart valve formation; part of aortic valve morphogenesis
